gastrin receptor activity
Bos taurus, Gene Ontology annotations

Combining with gastrin and transmitting the signal across the membrane by activating an associated G-protein to initiate a change in cell activity.

Identifier: GO:0015054
Parent terms: is a G protein-coupled peptide receptor activity
Aspect: molecular function
Evidence codes: IBA biological aspect of ancestor; IEA electronic annotation; ISS sequence or structural similarity

Genes annotated directly (1):
- CCKBR (cholecystokinin B receptor): enables, IEA; IBA; ISS
